autosomal recessive Robinow syndrome 2
Caenorhabditis elegans, Alliance of Genome Resources disease annotations

A Robinow syndrome characterized bypostnatal mesomelic short stature and relative macrocephaly as well as dysmorphic facial features, including frontal bossing, hypertelorism, prominent eyes, wide short nose with anteverted nares, and triangular mouth that has material basis in homozygous or compound heterozygous mutation in the NXN gene on chromosome 17p13.

Identifier: DOID:0060974
Synonyms: NXN-RELATED CONDITION; RRS2
Parent terms: is a autosomal recessive disease; is a Robinow syndrome
Evidence codes: IEA electronic annotation

Associated genes (1):
- trx-5 (Thioredoxin domain-containing protein): implicated via orthology, IEA based on NXN (Hsa)
